Organism: Homo sapiens
Source: Harmonizome dataset GWASdb SNP-Disease Associations
Set type: disease
Association: gene-disease associations by manual GWAS curation
Measurement: genetic association by data aggregation from genome-wide association and other genetic association studies

Genes (32):
GLB1, ZNF365, TSBP1, IL13, RAD50, TNXB, ATP6V1G2-DDX39B, TCHH, ZC3H12D, RTEL1, SNORD48, KIF3A, TMEM232, PRKAG2, DDX39B, CLEC16A, NCF4, NOTCH4, TNF, WHR1, PCBP1-AS1, CSMD1, TMTC1, MS4A14, SEMA3A,
GSDMB, KCNH7, NPSR1, PRR5L, GSDMA, ERAP1, LST1

Gene list: atopic dermatitis
A dermatitis that is a chronically relapsing inflammatory allergic response located_in the skin that causes itching and flaking. (Human Disease Ontology, DOID_3310)
Link: http://jjwanglab.org/gwasdb/gwasdb2/gwasdb2/go_trait/DOID:3310
